# embryonic antennal segment

Organism: Drosophila melanogaster
Source: FlyBase phenotype annotations (phenotypic class, or the anatomical structure affected)

Any antennal segment of the embryo.

Genes whose perturbation gives this phenotype (5):
- btd (buttonhead): btd<XG> PMID:1974035; btd<XG> PMID:10220418; btd<XA> PMID:1974035; 1 more
- croc (crocodile): croc<75-3> PMID:7489720; croc<UH> PMID:7489720; croc<5F59> PMID:7489720
- esc (extra sexcombs): esc<unspecified> PMID:6631324
- exu (exuperantia): exu<1>
- oc (ocelliless): oc<otd-YH13> PMID:1974036; oc<otd-XD87> PMID:1974036; oc<2> PMID:1974036

Further genes annotated to more specific terms (9):
D amos Pex1 mTor Dr ems nej ato vnd

Identifier: FBbt:00000160
Parent terms: is a antennal segment; is a embryonic procephalic segment
Child terms with annotated genes: embryonic deutocerebrum (6); eye-antennal disc primordium (2); embryonic antennal sense organ (3)
